Organism: Homo sapiens
Source: Enrichr library Rummagene signatures
Set type: gene sets mined from supplementary tables of open-access papers
Resource: https://rummagene.com/

Labelled up (57):
- ACOT7 (acyl-CoA thioesterase 7)
- AK1 (adenylate kinase 1)
- ALCAM (activated leukocyte cell adhesion molecule)
- ARFGAP1 (ARF GTPase activating protein 1)
- ARHGAP18 (Rho GTPase activating protein 18)
- ARID3A (AT-rich interaction domain 3A)
- ARVCF (ARVCF delta catenin family member)
- BLK (BLK proto-oncogene, Src family tyrosine kinase)
- CAST (calpastatin)
- CCDC6 (coiled-coil domain containing 6)
- CD44 (CD44 molecule (IN blood group))
- CD82 (CD82 molecule)
- EAF2 (ELL associated factor 2)
- EHD4 (EH domain containing 4)
- ENTPD2 (ectonucleoside triphosphate diphosphohydrolase 2)
- FAM114A1 (family with sequence similarity 114 member A1)
- FAM117B (family with sequence similarity 117 member B)
- FKBP11 (FKBP prolyl isomerase 11)
- FNBP1L (formin binding protein 1 like)
- FUCA2 (alpha-L-fucosidase 2)
- GLCCI1 (glucocorticoid induced 1)
- GLIPR2 (GLI pathogenesis related 2)
- GMPPB (GDP-mannose pyrophosphorylase B)
- GSAP (gamma-secretase activating protein)
- GTPBP6 (GTP binding protein 6)
- IGF2BP3 (insulin like growth factor 2 mRNA binding protein 3)
- IMPDH2 (inosine monophosphate dehydrogenase 2)
- IRF4 (interferon regulatory factor 4)
- KPNA2 (karyopherin subunit alpha 2)
- LCP1 (lymphocyte cytosolic protein 1)
- LRRC47 (leucine rich repeat containing 47)
- MAPKAP1 (MAPK associated protein 1)
- MKNK1 (MAPK interacting serine/threonine kinase 1)
- NUDT9 (nudix hydrolase 9)
- OXR1 (oxidation resistance 1)
- PAPSS2 (3'-phosphoadenosine 5'-phosphosulfate synthase 2)
- PDLIM1 (PDZ and LIM domain 1)
- PLK4 (polo like kinase 4)
- PRKCQ (protein kinase C theta)
- PTS (6-pyruvoyltetrahydropterin synthase)
- PUDP (pseudouridine 5'-phosphatase)
- RAB32 (RAB32, member RAS oncogene family)
- RAB3C (RAB3C, member RAS oncogene family)
- RFTN2 (raftlin family member 2)
- RRBP1 (ribosome binding protein 1)
- SDF4 (stromal cell derived factor 4)
- SPG11 (SPG11 vesicle trafficking associated, spatacsin)
- SPTBN2 (spectrin beta, non-erythrocytic 2)
- THNSL2 (threonine synthase like 2)
- TNRC18 (trinucleotide repeat containing 18)
- TP73 (tumor protein p73)
- TRAF4 (TNF receptor associated factor 4)
- TRAF5 (TNF receptor associated factor 5)
- UBE2J1 (ubiquitin conjugating enzyme E2 J1)
- UBE2Q1 (ubiquitin conjugating enzyme E2 Q1)
- VAMP3 (vesicle associated membrane protein 3)
- VCL (vinculin)

Set: PMC6627235-EMBJ-38-e101082-s004.xlsx-Proteins UP STIL-KO-Hs Orthologue
Study: PMC6627235
